Organism: Caenorhabditis elegans
Source: Gene Ontology annotations
Aspect: cellular component
Evidence codes: IBA biological aspect of ancestor; IDA direct assay; IEA electronic annotation

Genes annotated directly (4):
- pam-1 (Puromycin-sensitive aminopeptidase): located in, IDA PMID:20599902
- rmd-1 (Regulator of microtubule dynamics protein 1): is active in, IBA | located in, IDA PMID:18070910; IEA
- sup-35 (Regulator of microtubule dynamics protein 1): is active in, IBA | located in, IEA
- zyg-8 (Serine/threonine-protein kinase zyg-8): located in, IDA PMID:11702948

Genes annotated directly: is active in, IBA (5):
C16C8.18, F33H2.6, rmd-2, rmd-3, rmd-6

GO term: mitotic spindle pole
Either of the ends of a mitotic spindle, a spindle that forms as part of mitosis, where spindle microtubules are organized; usually contains a microtubule organizing center and accessory molecules, spindle microtubules and astral microtubules.
Identifier: GO:0097431
Parent terms: is a spindle pole; part of mitotic spindle
